# KDM1A (lysine demethylase 1A)

Organism: Homo sapiens
Source: TransmiR v3, literature

Repressed microRNAs (2):
- hsa-mir-200c: PMID 25791170
- hsa-mir-568: PMID 25311085
